Organism: Sus scrofa
Source: miEAA, miRBase Chromosomes precursor

microRNAs (1):
- ssc-mir-190b

microRNA set: Chromosome UScaf2882
